Organism: Caenorhabditis elegans
Source: Gene Ontology annotations
Aspect: molecular function
Evidence codes: IBA biological aspect of ancestor; IDA direct assay; IGI genetic interaction; IMP mutant phenotype

Genes annotated directly (5):
- apy-1 (Apyrase apy-1): enables, IGI with SGD:S000000768 PMID:18216284; IMP PMID:18216284; IBA
- mig-23 (Nucleoside-diphosphatase mig-23): enables, IGI with SGD:S000000768, SGD:S000000807 PMID:14688791; IMP PMID:14688791; IBA
- ntp-1 (Nucleoside-triphosphatase ntp-1): enables, IDA PMID:15102851; IBA
- uda-1 (Nucleoside-diphosphatase uda-1): enables, IDA PMID:15102851; IBA
- ZK563.7 (Apyrase): enables, IBA

GO term: GDP phosphatase activity
Catalysis of the reaction: GDP + H2O = GMP + phosphate.
Identifier: GO:0004382
Synonyms: guanosine diphosphatase activity; guanosine-diphosphatase activity
Parent terms: is a nucleoside diphosphate phosphatase activity
